# TP63 (tumor protein p63) (part 3 of 5)

Organism: Homo sapiens
Source: UniBind robust binding sites
Method: ChIP-seq peaks with a well-placed motif match, within 1000 bases of a transcription start site; from most of the collection's experiments

Genes with a site, most supported first, continued:
RBX1, RANGAP1, CCDC134, CYB5R3, TTLL1, TSPO, ENSG00000182257, AL121672.3, MIR4763, MIRLET7B, HDAC10, DENND6B, OGG1, IRAK2, TATDN2, ENSG00000272410, ENSG00000289763, VGLL4, IQSEC1, WNT7A, SLC6A6, GRIP2, RBSN, ENSG00000289750, KCNH8,
RAB5A, EFHB, NR1D2, DCLK3, ENSG00000284669, ENSG00000236869, TMEM42, MIR564, AC098649.1, ENSG00000164053, AC134772.1, UQCRC1, IP6K2, ARIH2, ARIH2OS, RHOA, ENSG00000290318, RBM6, MIR5787, GNAI2, LINC03143, ENSG00000232352, TMEM115, ENSG00000289504, ABHD14A-ACY1,
ABHD14A, RFT1, TASOR, PXK, ACOX2, PSMD6, MAGI1-IT1, FOXP1, AC097634.2, EIF4E3, RIOX2, ENSG00000232535, AC020651.2, ENSG00000240766, BOC, QTRT2, CCDC191, RABL3, GTF2E1, MIX23, KPNA1, LOC107984000, PDIA5, ENSG00000280042, ZNF148,
ENSG00000289324, EFCC1, PLXND1, MSL2, PCCB, MRAS, AC097103.1, SLC25A36, PLS1, ENSG00000244493, WWTR1, WWTR1-AS1, SERP1, EIF2A, AADACP1, SSR3, ENSG00000240875, CCNL1, SCHIP1, ARL14, PLD1, ZMAT3, ENSG00000278026, ENSG00000289859, MCF2L2,
ABCC5, NMRAL2P, ENSG00000226652, ENSG00000231770, XXYLT1, TNK2, PCYT1A, ENSG00000232783, ENSG00000290936, NOP14, GRK4, NSG1, AFAP1, ABLIM2, ENSG00000290015, ZNF518B, QDPR, SMIM20, LINC02501, ENSG00000251438, SMIM14, SMIM14-DT, N4BP2, ENSG00000249216, GABRA4,
OCIAD1, ENSG00000248692, RUFY3, EPGN, CXCL11, RPL36P8, SCARB2, SHROOM3, PAQR3, ENSG00000249307, ANTXR2, LIN54, CDS1, SMARCAD1, SMARCAD1-DT, BMPR1B, ENSG00000249599, RAP1GDS1, ENSG00000214559, ENSG00000289532, UBE2D3, ENSG00000248740, ENSG00000243280, USP53, ENSG00000178636,
LOC124900774, JADE1, MGST2, SCOC, ENSG00000196951, RPL5P13, ARHGAP10, RPS3A, ARFIP1, TIGD4, CPE, AGA, AC114798.1, AC019193.2, MTNR1A, ENSG00000272297, SDHA, ENSG00000286001, MRPL36, LOC105374642, BASP1, BASP1-AS1, AC099499.1, MTMR12, SUB1,
C5orf34, AC114956.1, NNT, ENSG00000248092, ITGA2-AS1, MOCS2, MOCS2-DT, ENSG00000280159, PLK2, ENC1, NSA2, GFM2, MTX3, GPR150, RGMB, RGMB-AS1, ENSG00000248966, HMGN1P13, ENSG00000251099, LOC105379130, ENSG00000250329, HINT1, RAD50, CCNI2, LOC105379178,
SAR1B, SEC24A, DDX46, SNORA74D, RNU5B-4P, PURA, LOC124900193, ARHGEF37, HMGXB3, NDST1, SOX30, ENSG00000253798, ENSG00000290601, ENSG00000279204, AC011410.1, FBXW11, ENSG00000288799, AC008663.1, OR1X1P, ARL10, ZNF346, RGS14, OR1X5P, ZNF354A, CDYL,
TMEM14B, TMEM14B-DT, ENSG00000272162, MAK, PHACTR1, ENSG00000145979, ENSG00000289257, RNF182, LINC01108, ENSG00000286277, ENSG00000282024, NRSN1, H2BC8, H2AC8, H2AC9P, BTN3A2, H1-5, ZSCAN9, ENSG00000286819, Z98745.2, RPL13P, POLR1H, POLR1HASP, ENSG00000278773, MRPS18B,
PPP1R10, SNORD48, SNHG32, PRRT1, PPT2, PPT2-EGFL8, LOC100507547, ENSG00000285085, HSD17B8, HCG25, ENSG00000289975, RGL2, SYNGAP1, HMGA1, ENSG00000288879, SMIM29, SMIM29-AS1, PNPLA1, DINOL, APOBEC2, USP49, MYMX, ADGRF1, LRRC1, LRRC1-DT,
RAB23, PRIM2, ADGRB3, EEF1A1, LOC105377858, LCAL1, PGM3, RWDD2A, SNX14, PKMP3, ATG5, MIR587, SNX3, ENSG00000286562, AFG1L, ENSG00000236347, GPRC6A, ENSG00000282218, AKAP7, AHI1, AHI1-DT, ULBP3, SCAF8, MIR1202, AL627443.1,
LOC124901524, AL627443.3, TBXT, LNCDAT, RPS6KA2, FRMD1, ELFN1, AMZ1, LINC03016, ANKMY2, BZW2, FAM221A, AC006026.3, NOD1, AC004691.1, LSM5, MATCAP2, CDK13, ENSG00000259826, ENSG00000239556, TMED4, AC004938.2, OGDH, ZMIZ2, SNHG15,
AC009468.2, ENSG00000237236, LINC03011, TMEM248, BUD23, DNAJC30, ENSG00000289059, RN7SL35P, AC000058.1, ASNS, BRI3, ATP5MF, ATP5MF-PTCD1, STAG3, GPC2, ZCWPW1, MEPCE, AP1S1, MIR4653, ENSG00000239569, PUS7, TMEM168, AC006159.1, ARF5, IMPDH1,
TNPO3, TPI1P2, LOC105375501, ENSG00000290319, AGBL3, WDR91, KIAA1549, TRBD2, EPHA1-AS1, SLC4A2, SMARCD3, AC099552.5, ENSG00000289418, AC100810.3, CLDN23, MFHAS1, SOX7-AS1, LONRF1, DLC1, ENSG00000277466, SFTPC, BMP1, PDLIM2, TNFRSF10A, TNFRSF10A-DT,
KIF13B, NRG1-IT3, RPL17P30, SPIDR, MCM4, LINC02984, LINC01607, ENSG00000289242, NBN, RNA5SP273, TMEM64, LOC124906712, AC068189.1, PTDSS1, MTDH, LAPTM4B, KCNS2, PABPC1, RRM2B, ENSG00000246263, MAL2, ATAD2, NTAQ1, FBXO32, LINC00964,
LOC105375743, SQLE, SQLE-DT, ENSG00000254275, DENND3, DENND3-AS1, ZNF696, ENSG00000272172, ADCK5, VPS28, RN7SL592P, PDCD1LG2, KDM4C, TTC39B, FOCAD, MTAP, ENSG00000264545, ENSG00000231991, UBAP2, RN7SKP114, ENSG00000288949, FANCG, PIGO, PIGO-AS1, CCDC107,
RMRP, AL133410.1, ZBTB5, ENSG00000276386, ENSG00000236862, NMRK1, OSTF1, ENSG00000234819, KIF27, ENSG00000235298, NAA35, LINC02834, ENSG00000224887, AL353150.1, SPTLC1, AOPEP, AL157936.1, XPA, ENSG00000169253, LOC100288416, HSDL2, PHF19, TRAF1, RAB14, TBC1D13,
CRAT, ENSG00000204055, NTMT1, SNAPC4, SEC16A, SNORA17B, TMEM141, ENSG00000272896, CACNA1B, MT-ND6, MT-CYB, MT-TE, TMSB4X, LOC124905268, MED14, ENSG00000234636, DDX3X, MAOA, RNU6-1189P, UXT, FTSJ1, PORCN, ARHGEF9, LOC128031833, TIMM8A,
ARMCX6, RNF128, COL4A5, RNA5SP512, LHFPL1, ENSG00000237757, FERP1, HS6ST2, ENSG00000236491, RNU6-320P, ATP11C, TMEM187, PLXNA3, MTCP1, ENSG00000270726, LINC02593, KLHL17, NOC2L, HES4, ISG15, AL645608.1, AGRN, AL645608.5, ENSG00000217801, AL645608.8,
TTLL10-AS1, SDF4, B3GALT6, SCNN1D, MIR6726, PUSL1, INTS11, CPTP, MIR6808, DVL1, CCNL2, MRPL20-AS1, MRPL20, TMEM278, FNDC10, ENSG00000286989, GNB1-DT, TMEM52, FAAP20, SKI, MORN1, RER1, PEX10, AL139246.1, ENSG00000238164,
PRDM16, TPRG1L, AL513320.1, SMIM1, LRRC47, RPL22, ICMT, ICMT-DT, HES3, GPR153, AL031848.2, HES2, ESPN, NOL9, TAS1R1, ZBTB48, PHF13, THAP3, AL359881.2, VAMP3, PER3, GPR157, H6PD, TMEM201, PIK3CD,
ENSG00000280113, AL357140.4, RBP7, DFFA, ENSG00000272078, TARDBP, SRM, ENSG00000238173, UBIAD1, FBXO2, FBXO44, MAD2L2, AGTRAP, C1orf167, NPPB, RNU5E-1, AL021155.5, MIR6729, TNFRSF8, MIR4632, VPS13D, SNORA59A, LRRC38, LOC107984918, PRDM2,
AL357873.1, KAZN, FHAD1, DDI2, ENSG00000224459, SPEN, SPEN-AS1, ZBTB17, CLCNKB, FAM131C, ENSG00000291077, CPLANE2, PADI3, ARHGEF10L, AL357509.1, ALDH4A1, IFFO2, MRTO4, EMC1, SLC66A1, AKR7A2, CAPZB, TMCO4, OTUD3, KIF17,
HP1BP3, ECE1, LINC02596, HSPG2, ENSG00000285752, EPHA8, KDM1A, TEX46, HTR1D, HNRNPR, ZNF436, ZNF436-AS1, RPL11, ELOA, PITHD1, ELOA-AS1, ENSG00000229106, PNRC2, STPG1, NIPAL3, RUNX3, AL445471.2, RSRP1, AL031432.3, ENSG00000261349,
TMEM50A, ENSG00000259984, LDLRAP1, MAN1C1, SELENON, STMN1, MIR3917, PAFAH2, SLC30A2, AL391650.2, PDIK1L, CRYBG2, HMGN2, KDF1, WDTC1, ENSG00000224311, SYTL1, MAP3K6, GPR3, THEMIS2, PTAFR, ATP5IF1, ENSG00000290123, SNORA73A, RCC1,
YTHDF2, ENSG00000289291, EPB41, TMEM200B, SRSF4, PTPRU, ENSG00000289710, LAPTM5, ENSG00000225142, NKAIN1, PTP4A2, LOC128031832, TMEM39B, AL445248.1, IQCC, ENSG00000224066, MTMR9LP, ENSG00000290045, ZBTB8A, TMEM54, ZNF362, PHC2, RNA5SP42, GJB3, DLGAP3,
ZMYM1, C1orf216, CLSPN, AGO4, AGO3, AL139286.2, TRAPPC3, MAP7D1, THRAP3, EVA1B, LSM10, MIR6732, MEAF6, AIRIM, CDCA8, FHL3, POU3F1, ENSG00000286552, RRAGC, RRAGC-DT, ENSG00000235549, HPCAL4, BMP8B, LOC101929536, LINC02811,
CAP1, PPT1, RLF, COL9A2, SMAP2, RIMS3, LOC100128362, ENSG00000204060, RNA5SP45, ENSG00000287587, FOXJ3, RIMKLA, ZMYND12, PPCS, CCDC30, CLDN19, P3H1, C1orf50, ENSG00000283580, ERMAP, SVBP, ZNF691, ZNF691-DT, CFAP144, AL139289.3,
ELOVL1, ENSG00000288772, HYI, HYI-AS1, PTPRF, IPO13, ENSG00000288573, ATP6V0B, ENSG00000285649, B4GALT2, SLC6A9, LOC107984948, UROD, HECTD3, ZSWIM5, HPDL, TOE1, MUTYH, PRDX1, CCDC17, KLHL27, POMGNT1, DMBX1, ATPAF1, LINC00853,
ENSG00000225506, FOXD2, AL691459.1, TRABD2B, SPATA6, CDKN2C, FAF1, ENSG00000290102, EPS15, ENSG00000227742, NRDC, TXNDC12, BTF3L4, COA7, ZYG11B, CPT2, AL355483.1, LRP8, ENSG00000225675, IFT25, LRRC42, SSBP3, MROH7, MROH7-TTC4, TTC4,
CIMAP2, PLPP3, HSD52, ENSG00000229332, KANK4, USP1, ENSG00000286429, ROR1, RAVER2, JAK1, ENSG00000288804, SERBP1, GADD45A, GNG12, DEPDC1, DEPDC1-AS1, LRRC7, SRSF11, AL353771.1, PTGER3, MSH4, ST6GALNAC3, ENSG00000288543, AK5, ZZZ3,
NSRP1P1, AC099671.1, ENSG00000271576, CTBS, ENSG00000284882, SSX2IP, LPAR3, DDAH1, COL24A1, SH3GLB1, CLCA4-AS1, RPL17P5, LOC105378831, LMO4, PKN2, PKN2-AS1, LRRC8D, ENSG00000272931, ZNF326, ENSG00000228175, CDC7, RN7SL653P, BTBD8, ACTBP12, RNU4-59P,
EVI5, ARHGAP29-AS1, ENSG00000288736, CNN3, ENSG00000235501, ENSG00000230434, PLPPR5, PLPPR5-AS1, EXTL2, SLC30A7, AC104506.1, NTNG1, AL359258.2, ENSG00000227832, EEIG2, PRPF38B, ENSG00000290126, ENSG00000228076, GPSM2, WDR47, AL356488.2, SCARNA2, CFAP276, SARS1, AMIGO1,
GSTM1, ALX3, SLC6A17, KCNC4, KCNC4-DT, ENSG00000227179, RAP1A, LINC01750, WNT2B, ST7L, MOV10, RHOC, PPM1J, ENSG00000261595, SLC16A1, ENSG00000226419, LRIG2, LRIG2-DT, HIPK1, HIPK1-AS1, SYT6, TRIM33, BCAS2, CSDE1, SLC22A15,
MAB21L3, PTGFRN, AL157904.1, TTF2, CD101-AS1, MAN1A2, GAPDHP74, LINC00622, ZNF697, EMBP1, AL592494.2, ACP6, RNU1-155P, PDE4DIPP6, H2BC20P, H2AC19, ENSG00000290792, BOLA1, H2AC20, H2AC21, RPRD2, ECM1, MIR4257, LOC107985203, ENSA,
LOC112268239, C1orf56, MLLT11, AL592424.1, VPS72, SNX27, RIIAD1, RORC, THEM4, AL450992.1, S100A11, SMCP, SPRR3, S100A8, GATAD2B, LOC101928059, DENND4B, ENSG00000289935, MIR6737, TDRD10, SHE, CHRNB2, LOC107985206, ADAM15, EFNA4,
EFNA4-EFNA3, EFNA3, THBS3-AS1, MTX1, CLK2, RUSC1, RUSC1-AS1, RXFP4, BGLAP, ENSG00000289593, NAXE, GPATCH4, BCAN-AS2, NES, ISG20L2, PEAR1, RN7SL612P, ARHGEF11, SMIM42, LINC01704, SNHG28, LOC124904434, IGSF9, KCNJ10, ENSG00000274562,
CD244, ENSG00000228917, KLHDC9, B4GALT3, AL831711.1, UHMK1, UAP1, ENSG00000259788, PBX1, RXRG, MGST3, UCK2, TMCO1, RPS17P6, POU2F1, ENSG00000272205, CD247, AL359962.3, AL031275.1, LINC00626, SLC19A2, Z99572.1, KIFAP3, MYOC, LOC100422549,
AL031599.1, PRDX6, KLHL20, ENSG00000237249, CACYBP, LOC105371622, KIAA0040, AL008626.1, LINC01657, COP1, ENSG00000236021, TEX35, LOC101928866, C1orf220, SOAT1, CEP350, AL353708.1, QSOX1, LHX4, ENSG00000230124, KIAA1614-AS1, IER5, ENSG00000289589, ZNF648, ENSG00000228918,
GLUL, DHX9, ENSG00000287808, ENSG00000224040, LAMC2, NCF2, ARPC5, COLGALT2, PTGS2, ENSG00000273129, RGS2, ENSG00000237861, CAMSAP2, GPR25, AC103925.1, NAV1, SHISA4, ENSG00000223774, TIMM17A, ELF3, PTPRVP, KDM5B, ACTG1P25, ENSG00000291234, ADIPOR1,
PPFIA4, MYBPH, SOX13, AL592146.2, ETNK2, RNA5SP75, NUAK2, LEMD1-AS1, LEMD1, LEMD1-DT, BLACAT1, SLC45A3, ENSG00000286619, AVPR1B, AVPR1B-DT, RASSF5, EIF2D, CD46, ENSG00000231648, C1orf74, UTP25, KCNH1, ENSG00000234233, NSL1, TATDN3,
VASH2, PROX1, AL606537.1, ENSG00000283518, TGFB2, ENSG00000232480, LYPLAL1, LYPLAL1-DT, ENSG00000229399, BROX, AIDA, DISP1, SUSD4, ENSG00000227621, DEGS1, NVL, SRP9, LEFTY1, H3-3A, ENSG00000272562, LIN9, ITPKB, ZNF678, ENSG00000230005, PRSS38,
MIR5008, WNT9A, C1orf35, IBA57, OBSCN, H2AC25, H2BC26, RNA5S17, RAB4A, RAB4A-AS1, NUP133, ENSG00000223635, URB2, TAF5L, GALNT2, PGBD5, LOC124904544, LOC124904546, TTC13, ARV1, TRIM67, SPRTN, EXOC8, SIPA1L2, KCNK1,
ENSG00000289305, SLC35F3, LINC01354, ENSG00000288760, ENSG00000289057, IRF2BP2, LINC01132, GNG4, NID1, GPR137B, HEATR1, ACTN2, RYR2, FMN2, AL359764.2, HNRNPU, BX323046.1, AHCTF1, ZNF669, AL390728.5, ZNF496, ZNF496-DT, ENSG00000289728, SH3BP5L, MIR3124,
ZNF672, PGBD2, DIP2C, LARP4B, LARP4B-DT, WDR37, IDI1, PFKP, PITRM1, KLF6, ENSG00000288755, AC025822.2, LINC00705, CALML5, ENSG00000242147, ASB13, GDI2, AL596094.1, FBH1, ANKRD16, PFKFB3, PFKFB3-AS1, PRKCQ, PRKCQ-AS1, ENSG00000289239,
ENSG00000230121, AL390294.1, ECHDC3, PROSER2, PROSER2-AS1, DHTKD1, CAMK1D, ENSG00000289395, OPTN, CCDC3, ENSG00000289266, SEPHS1, ENSG00000289585, PRPF18, ENSG00000225112, SUV39H2, ENSG00000272853, ACBD7, C1QL3, AL353576.1, ST8SIA6, ENSG00000228860, SKIDA1, AL358780.1, MLLT10,
ENSG00000223984, AL158211.3, LOC124902392, MSRB2, ENSG00000286924, ARHGAP21, PRTFDC1, AL512598.1, ENSG00000285859, ENKUR, THNSL1, GPR158, GAD2, FAM238C, ACBD5, RAB18, WAC, ENSG00000254635, RNU6-1067P, AL359532.1, ENSG00000272381, ZEB1, ZEB1-AS1, ENSG00000289412, HMGB1P7,
EPC1, ENSG00000233825, EPC1-AS1, CCDC7, ENSG00000286409, ITGB1, ITGB1-DT, NRP1, PARD3, ENSG00000226386, CUL2, AL392046.1, ENSG00000271335, MIR4683, ENSG00000287528, ZNF248, ZNF33A, LINC00839, ZNF33B, LOC105378268, LINC01518, LINC01264, RET, LINC02633, ENSG00000285712,
ZNF32, CXCL12, RASSF4, TMEM72-AS1, AL353801.3, ZFAND4, MSMB, ENSG00000279458, FAM25BP, GPRIN2, ANXA8, ENSG00000270369, MAPK8, ENSG00000279822, FAM170B-AS1, SLC18A3, SGMS1, ZWINT, CISD1, FAM13C, AC026391.1, SLC16A9, ANK3, ENSG00000254271, CDK1,
RHOBTB1, LOC107984236, ENSG00000289834, RTKN2, RPL12P8, SIRT1, ENSG00000234102, TET1, SRGN, VPS26A, TACR2, MACROH2A2, SAR1A, SLC29A3, AC022392.1, SPOCK2, DNAJC9, DNAJC9-AS1, ENSG00000288559, ZSWIM8-AS1, ADK, ENSG00000232342, DUSP13B, SAMD8, VDAC2,
ENSG00000272692, AC010997.5, LINC00856, AC012560.1, AL356753.1, PPIF, ZCCHC24, MBL3P, AL512662.2, SFTPD, DPY19L2P5, NRG3, GRID1-AS1, GRID1, WAPL, WAPL-DT, BMPR1A, AC067750.1, ENSG00000228055, ENSG00000231569, STAMBPL1, IFIT1, HECTD2, PPP1R3C, FGFBP3-AS1,
BTAF1, CPEB3, MARCHF5, IDE, HHEX, EXOC6, FFAR4, RBP4, SLC35G1, PAWRP1, CC2D2B, PIK3AP1, ARHGAP19, ARHGAP19-SLIT1, FRAT1, FRAT2, RRP12, PGAM1, ZDHHC16, EXOSC1, MMS19, UBTD1, AVPI1, SFRP5, GOLGA7B,
GOLGA7B-DT, R3HCC1L, PYROXD2, GOT1, GOT1-DT, COX15, CUTC, ENSG00000285932, ENSG00000232230, ERLIN1, NDUFB8, ENSG00000255339, MRPL43, TWNK, SFXN3, ENSG00000288844, LBX1, LINC03191, POLL, DPCD, FGF8, OGA, KCNIP2-AS1, LDB1, NFKB2,
FBXL15, C10orf95-AS1, AS3MT, NT5C2, INA, PCGF6, TAF5, CALHM3, AL121929.3, STN1, SFR1, CFAP43, SORCS3, LOC105378473, LINC02661, XIAPP1, DUSP5, SMC3, PDCD4, ENSG00000203497, SHOC2, BBIP1, ADRA2A, TCF7L2, CASP7,
TDRD1, LOC101927692, LOC107984273, HSPA12A, SHTN1, AC023283.1, VAX1, RAB11FIP2, CASC2, PRLHR, EIF3A, ENSG00000289126, SFXN4, PRDX3, GRK5, BAG3, MCMBP, PLPP4, ATE1, ENSG00000226864, NSMCE4A, TACC2, C10orf120, DMBT1L1, FAM24B,
C10orf88B, HMX3, ENSG00000213438, OAT, AL731577.2, ENSG00000289280, FANK1, MKI67, MGMT, C10orf143, STK32C, LRRC27, PWWP2B, ENSG00000224758, ADGRA1, UTF1, MIR202HG, MIR202, AL592071.1, TUBGCP2, ZNF511, ZNF511-PRAP1, PRAP1, ECHS1, CYP2E1,
AL161645.1, BET1L, RIC8A, PGGHG, IFITM2, AC136475.9, SIGIRR, ANO9, PTDSS2, RNH1, MIR210, MIR210HG, TALDO1, GATD1, GATD1-DT, ENSG00000279672, AP006621.2, PNPLA2, CHID1, ENSG00000198788, AC061979.1, MUC5B, ENSG00000287935, IFITM10, ENSG00000250644,
TNNI2, LSP1, MIR7847, TNNT3, TH, ASCL2, TSPAN32, CD81-AS1, SLC67A1-AS, OSBPL5, MRGPRG, MRGPRG-AS1, AC109309.1, ZNF195, ART5, PGAP2, RHOG, STIM1-AS1, AC090587.2, MIR4687, OR51H1, OR56B1, OR56A5, CCKBR, APBB1,
RRP8, ILK, AC091564.2, SYT9, SYT9-AS1, TUB, STK33, AKIP1, TMEM41B, IPO7, ENSG00000289518, ADM, GALNT18, PARVA, AC013549.3, BMAL1, ENSG00000290083, FAR1, ENSG00000254791, ENSG00000240454, CYP2R1, PLEKHA7, ENSG00000290957, PIK3C2A, KCNJ11,
GTF2H1, ENSG00000256282, TMEM86A, NAV2, ENSG00000270607, ENSG00000254453, HTATIP2, ENSG00000255293, LUZP2, MUC15, LGR4, LGR4-AS1, LIN7C, BDNF-AS, BDNF, ENSG00000273677, ENSG00000278045, PRRG4, TCP11L1, CSTF3, CSTF3-DT, FBXO3, LINC02722, LMO2, CAPRIN1,
LOC101929918, ABTB2, CAT, PDHX, APIP, FJX1, LDLRAD3, WEE2P1, MIR670, HSD17B12, SEC14L1P1, ALKBH3-AS1, AC087521.3, C11orf96, TSPAN18, TP53I11, SYT13, AC018716.2, MAPK8IP1, AC116021.1, MDK, AMBRA1, ATG13, HARBI1, ZNF408,
ARHGAP1, CKAP5, LRP4-AS1, ARFGAP2, PACSIN3, SLC39A13, KBTBD4, NDUFS3, KF459542.1, MTCH2, AGBL2, FNBP4, OR5M2P, AP000781.1, AP002893.1, SLC43A1, UBE2L6, ZDHHC5, OSBP, ENSG00000255139, PATL1, MS4A6A, MIR6503, ZP1, PRPF19,
ENSG00000257052, CD6, TKFC, DDB1, TMEM216, LRRC10B, MIR4488, AP003559.1, SYT7, LOC101927495, DAGLA, MYRF, MYRF-AS1, FADS2, FADS1, BEST1, INCENP, AP002793.1, AHNAK, AP001363.2, LBHD1, UQCC3, POLR2G, TMEM223, MIR6514,
CHRM1, PLAAT4, ZFTA, RN7SL596P, NAA40, STIP1, ENSG00000289486, PPP1R14B, PPP1R14B-AS1, PLCB3, BAD, GPR137, CATSPERZ, MIR7155, NRXN2, MAP4K2, CDC42BPG, EHD1, ATG2A, PPP2R5B, MAJIN, MIR6879, SNX15, NAALADL1, ZNHIT2,
AP003068.3, ENSG00000278952, MIR6751, CAPN1-AS1, CDC42EP2, LOC105369344, NEAT1, ENSG00000278144, ZNRD2, ENSG00000260233, EHBP1L1, ENSG00000289339, MAP3K11, PCNX3, MIR4690, RNASEH2C, OVOL1-AS1, SNX32, CCDC85B, SART1, RAB1B, ENSG00000254762, YIF1A, AP001107.3, ENSG00000289560,
AP001107.6, BRMS1, B4GAT1, B4GAT1-DT, SLC29A2, AP001107.5, MRPL11, PELI3, DPP3, ENSG00000255517, CCS, CCDC87, RBM4, TOP6BL, SPTBN2, RCE1, LRFN4, PC, KDM2A, ANKRD13D, AP001885.2, CLCF1, ENSG00000256514, AP003419.3, TBC1D10C,
CARNS1, PTPRCAP, TMEM134, CABP2, NDUFV1, NDUFV1-DT, TBX10, ACY3, UNC93B1, MIR7113, KMT5B, PPP6R3, TESMIN, CPT1A, LINC02747, LTO1, FGF4, ENSG00000254902, PPFIA1, ENSG00000289074, CTTN, ENSG00000246889, SHANK2, FOLR3P1, PHOX2A,
CLPB, ARHGEF17-AS1, RAB6A, AP002770.1, UCP2, AP003717.4, LIPT2, LIPT2-AS1, SLCO2B1, KLHL35, GDPD5, SERPINH1, MAP6, DGAT2, DGAT2-DT, THAP12, GVQW3, EMSY-DT, ENSG00000204529, ENSG00000290785, CAPN5, NDUFC2, NDUFC2-KCTD14, MIR6755, LOC100289518,
CTSC, LOC101929174, LINC02746, ENSG00000290774, MTNR1B, ENSG00000279684, CEP295, ENSG00000279696, PANX1, FUT4, AP000943.1, ENSG00000255666, PIWIL4-AS1, AMOTL1, SESN3, CCDC82, JRKL, ARHGAP42, ARHGAP42-AS1, ENSG00000270868, BIRC2, ENSG00000288833, DYNC2H1, ENSG00000255430, GUCY1A2,
ELMOD1, ENSG00000240652, SLC35F2, RAB39A, NPAT, ATM, C11orf65, C11orf87, ENSG00000287245, ENSG00000255210, SIK2, DIXDC1, TIMM8B, SDHD, ENSG00000255292, LINC02762, NCAM1-AS2, TTC12-DT, DRD2, USP28, RBM7, C11orf71, ENSG00000255663, AP003174.1, ENSG00000256717,
ENSG00000279771, BUD13, BUD13-DT, ZPR1, ENSG00000235910, ENSG00000280143, PCSK7, RNF214, FXYD6, FXYD6-FXYD2, IL10RA, TMPRSS4, TMEM25, TTC36-AS1, ARCN1, RNU6-1157P, CENATAC, ENSG00000255121, RPS25, TRAPPC4, ENSG00000283704, HYOU1, H2AX, C2CD2L, DPAGT1,
HINFP, MCAM, USP2, NECTIN1-AS1, OAF, ARHGEF12, GRIK4, TRPC6P5, ENSG00000255045, ROBO3, PKNOX2, PKNOX2-DT, STT3A, CHEK1, ENSG00000288907, ACRV1, CDON, RPUSD4, SIRAL1, DCPS, ENSG00000254607, ETS1, MIR6090, BARX2, TMEM45B,
PRDM10, PRDM10-DT, ENSG00000255535, APLP2, ST14, NTM-AS3, JAM3, VPS26B, NCAPD3, GLB1L2, B3GAT1, B3GAT1-DT, LINC02706, B4GALNT3, RNU7-103P, AC006205.1, RAD52, ERC1, AC004803.1, ADIPOR2, FKBP4, ENSG00000256030, ITFG2-AS1, ITFG2, ENSG00000258325,
TEAD4, AC005912.2, THCAT155, TIGAR, FERRY3, RAD51AP1, DYRK4, ANO2, TNFRSF1A, RN7SL391P, GAPDH, NOP2, CHD4, ENSG00000285238, PIANP, COPS7A, AC125494.3, ENSG00000288814, PTMS, GPR162, LRRC23, ENSG00000111671, RPL13P5, ATN1, C12orf57,
RNU7-1, U47924.2, LOC100419928, FOXJ2, RIMKLB, A2ML1, ENSG00000256904, LINC00612, A2M-AS1, ENSG00000214826, LOC374443, CLEC2A, KLRK1-AS1, LRP6, DUSP16, AC008115.1, APOLD1, LINC01559, ATF7IP, ENSG00000244573, ENSG00000290040, H2AJ, ENSG00000289909, RERG, PIK3C2G,
ZKSCAN7P1, ENSG00000271462, PDE3A, SLCO1A2, CMAS, C2CD5, ENSG00000250166, SOX5, RN7SL38P, BCAT1, ENSG00000255921, LINC02909, DNAI7, ETFRF1, AC087239.1, ENSG00000289928, AC019209.1, RASSF8, RASSF8-AS1, SSPN, INTS13, FGFR1OP2, ENSG00000288971, ENSG00000257037, AC008011.2,
PTHLH, AC022364.1, ENSG00000244712, FAR2, FAR2-AS1, LINC02386, CAPRIN2, LINC00941, AC010198.1, DENND5B, DENND5B-AS1, RESF1, ENSG00000255760, BICD1, BICD1-AS1, FGD4, YARS2, AC087588.3, PKP2, SYT10, ENSG00000257718, KIF21A, SLC2A13, LRRK2, LINC01779,
LOC100129078, ZCRB1, PLEKHA8P1, SCAF11, ENSG00000289046, SLC38A1, SLC38A4-AS1, AC025031.4, RPAP3, ENSG00000257433, RAPGEF3, SLC48A1, HDAC7, VDR, AC121338.2, ASB8, ENSG00000257848, ARF3, ENSG00000272822, WNT1, DDN, KMT2D, DHH-AS1, DHH, PRPH,
DNAJC22, SPATS2, KCNH3, AC020612.4, FMNL3, NCKAP5L, BCDIN3D-AS1, AC025154.1, ASIC1, COX14, AC074032.1, SMAGP, SCN8A, ACVRL1, NR4A1, SMIM41, AC121757.1, KRT79, TNS2, TNS2-AS1, ITGB7, LOC122455340, SP1, TARBP2, AC023509.3,
ENSG00000285692, HOXC10, ENSG00000251151, ENSG00000273049, LINC02381, ENSG00000179899, OR10AE3P, SMARCC2, AC073896.4, RNF41, ANKRD52, STAT2, TIMELESS, RBMS2, HSD17B6, PRIM1, ACKR5, TAC3, NXPH4, ARHGEF25, B4GALNT1, OS9, AGAP2-AS1, CTDSP2, LRIG3,
LOC100996696, MIRLET7IHG, AC048341.2, MIRLET7I, LINC01465, DPY19L2, XPOT, AC078962.2, RASSF3, AC135895.1, ENSG00000213344, AC107308.1, GRIP1, DYRK2, SLC35E3, AC025423.1, MYRFL, CNOT2, PRANCR, KCNMB4, TSPAN8, TRHDE, LINC02882, ENSG00000257364, ATXN7L3B,
AC025257.1, GLIPR1L2, KRR1, ZDHHC17, CSRP2, AC124784.1, ENSG00000257894, ENSG00000258048, PAWR, PTPRQ, TMTC3, CEP290, KITLG, LOC105369885, AC024909.1, AC010201.3, CENPCP1, ENSG00000139323, GALNT4, ENSG00000270344, LOC105369908, LOC124900325, TMCC3, NDUFA12, FGD6,
METAP2, USP44, RNU4-41P, ENSG00000290571, C12orf42, AC084364.3, NT5DC3, ENSG00000257327, TDG, NFYB, TXNRD1, EID3, ALDH1L2, AC011595.2, POLR3B, RIC8B, ENSG00000257545, TMEM263, MTERF2, CRY1, AC078929.1, ABTB3, PWP1, PRDM4, ASCL4,
ENSG00000257129, FICD, LINC01498, SART3, TMEM119, SELPLG, SSH1, FAM222A, TRPV4, TCHP, ANKRD13A, ENSG00000280426, ENSG00000289311, RN7SL769P, HVCN1, PPP1CC, CUX2, PHETA1, LINC02356, SH2B3, ATXN2, ATXN2-AS, MAPKAPK5, MAPKAPK5-AS1, ENSG00000292259,
MIR6861, RASAL1, MIR7106, SDS, TBX3, MED13L, SPRING1, RNFT2, ENSG00000290033, FBXO21, NOS1, KSR2, VSIG10, PEBP1, SUDS3, LOC124903031, TMEM233, BICDL1, GCN1, RPLP0, SIRT4, DYNLL1, RNF10, LOC128071547, POP5,
CABP1, CABP1-DT, HNF1A, RNF34, ORAI1, AC084018.2, BCL7A, MLXIP, IL31, B3GNT4, CLIP1, HCAR3, CCDC62, ABCB9, SBNO1, SBNO1-AS1, MIR8072, KMT5A, RILPL2, TMED2, ENSG00000247373, ATP6V0A2, DNAH10, CCDC92, ZNF664,
ENSG00000274874, ENSG00000280354, NCOR2, UBC, MIR5188, LINC00939, LINC02826, ENSG00000255595, ENSG00000286386, AC079949.1, AC079949.2, AC079949.5, ENSG00000288523, ENSG00000265061, AC117373.1, LINC02418, FZD10-AS1, ENSG00000256343, STX2, RAN, ENSG00000279940, ENSG00000256151, ENSG00000279993, AC140118.2, RNA5SP378,
MMP17, ULK1, EP400, AC137590.2, EP400P1, ENSG00000279640, ENSG00000256804, NOC4L, DDX51, ENSG00000279480, AC148477.4, ENSG00000280150, FBRSL1, P2RX2, ENSG00000280311, PXMP2, POLE, ENSG00000256632, PGAM5, ZNF605, LOC124903064, ZNF26, ZNF140, ENSG00000234894, PSPC1P1,
TPTE2, ENSG00000215572, TPTE2-AS1, GJA3, ENSG00000260131, IL17D, AL161772.1, XPO4, SAP18, LOC124900339, ZDHHC20, LINC00540, ENSG00000226507, SACS, C1QTNF9, NUP58, AL590787.1, WASF3, USP12, ENSG00000230641, MTIF3, ENSG00000289827, ENSG00000186184, PDX1, FLT3,
FLT1, ENSG00000279393, POMP, ENSG00000289569, SLC46A3, SLC7A1, KATNAL1, MEDAG, TEX26-AS2, AL138708.1, BRCA2, ZAR1L, N4BP2L1, KL, STARD13-AS, RFC3, DCLK1, CCNA1, RFXAP, ALG5, RNY3P9, FOXO1, ENSG00000211491, SLC25A15, SUGT1P3,
KBTBD6, KBTBD6-DT, ENSG00000289852, TSC22D1, GTF2F2, SIAH3, CPB2, RN7SKP5, LRCH1, MED4, FNDC3A, AL161421.1, CDADC1, ENSG00000288743, EBPL, KPNA3, AL136301.1, DLEU2, AL137060.3, RNASEH2B, ENSG00000233672, INTS6, RPS4XP16, INTS6-AS1, NEK5,
LOC101929657, CNMD, ENSG00000225510, MIR548X2, TRIM60P19, BORA, MZT1, DIS3, PIBF1, KLF5, KLF12, MYCBP2, LOC127898562, POU4F1, AL160154.1, SLITRK5, MIR4500HG, MIR17HG, ENSG00000289878, TGDS, SOX21-AS1, LINC00391, ENSG00000289887, ABCC4, DZIP1,
DNAJC3, DNAJC3-DT, UGGT2, HS6ST3, RAP2A, AL442067.3, IPO5, FARP1, SLC15A1, ENSG00000260992, CLYBL, PCCA, ENSG00000274605, TEX30, BIVM, ERCC5, DAOA, ARGLU1, ENSG00000272274, ENSG00000229792, IRS2, RN7SL783P, NAXD, NAXD-AS1, CARS2,
ANKRD10, PARP1P1, ENSG00000233644, SOX1, MCF2L, ENSG00000235280, ADPRHL1, DCUN1D2, SLC9D1, TFDP1, GAS6, GAS6-DT, LINC00454, RASA3, AL160396.2, CHAMP1, KLHL33, OSGEP, APEX1, PNP, AL355075.3, SLC39A2, LOC101929718, NDRG2, AL161668.4,
ENSG00000258870, ENSG00000256081, TRAV31, TRAV36DV7, TRAJ34, TRAJ33, TRAJ22, TRAJ21, AJUBA, ENSG00000258457, ENSG00000259132, C14orf93, CDH24, LOC105370705, CEBPE, BCL2L2-PABPN1, SLC22A17, EFS, ZFHX2, AP1G2, CARMIL3, NRL, EMC9, IPO4, AL136295.17,
DHRS1, NOP9, CIDEB, NFATC4, SDR39U1, ENSG00000258744, NOVA1, NOVA1-DT, PRKD1, AP4S1, STRN3, DTD2, ENSG00000203546, RNU6-7, AL161665.2, NPAS3, AL133163.2, AL133304.3, NKX2-1, ENSG00000257520, NKX2-8, TRAPPC6B, FBXO33, LOC105370460, ENSG00000258828,
ARF6, SOS2, MAP4K5, NIN, NID2, PTGDR, TXNDC16, GPR137C, ERO1A, STYX, GNPNAT1, GNPNAT1-DT, AL163953.1, LOC124903317, SAMD4A, MAPK1IP1L, DLGAP5, FBXO34, FBXO34-AS1, ENSG00000258469, ATG14, KTN1, KTN1-AS1, PELI2, OTX2-AS1,
ARMH4, PSMA3, LINC01500, DAAM1, SIX1, CDC50B, HIF1A, ENSG00000258777, HIF1A-AS3, SNAPC1, WDR89, LOC105370532, SGPP1, SYNE2, ESR2, AKAP5, PPP1R36, ENSG00000289290, SPTB, ENSG00000288779, FNTB, MAX, ARG2, ENSG00000287385, AL121820.2,
ZFP36L1, ENSG00000258531, ENSG00000289180, SUSD6, SLC8A3, LOC646548, TTC9, TTC9-DT, ENSG00000259115, MAP3K9-DT, AC004974.1, DCAF4, PAPLN, ACOT1, AC005225.2, DNAL1, PTGR2, ENSG00000258653, ZNF410, COQ6, FAM161B, VSX2, LTBP2, RPS6KL1, PGF,
ZC2HC1C, ENSG00000259319, AC008050.1, VASH1, ENSG00000258569, ANGEL1, RPL22P2, AF111169.2, IRF2BPL, AC007686.3, CIPC, ENSG00000259164, MIR1260A, NGB, AHSA1, VIPAS39, ENSG00000205579, EML5, FOXN3-AS2, EFCAB11, ENSG00000259053, TDP1, ENSG00000275198, AL139193.1, ENSG00000287663,
GPR68, CCDC88C, CCDC88C-DT, FBLN5, AL133240.1, LGMN, GOLGA5, LYSET, MOAP1, ENSG00000259066, SERPINA12, AL121612.1, GLRX5, SNHG10, SCARNA13, VRK1, ENSG00000235785, CCNK, SETD3, CCDC85C, AL160313.1, CYP46A1, EVL, YY1, ENSG00000258982,
MIR770, MIR433, MIR431, LINC02285, LOC124903386, DYNC1H1, HSP90AA1, WDR20, ZNF839, MIR4309, AMN, ENSG00000259515, EXOC3L4, TNFAIP2, ENSG00000259717, EIF5, ENSG00000291313, TRMT61A, ENSG00000260285, RNU7-160P, BAG5, COA8, ENSG00000256500, KLC1, AL049840.4,
AL049840.5, PPP1R13B, PPP1R13B-DT, ATP5MJ, KIF26A, ENSG00000258748, ENSG00000289840, C14orf180, LINC02280, AL583722.4, SIVA1, CEP170B, PLD4, AHNAK2, CLBA1, NUDT14, ENSG00000257622, PACS2, BRF1, TEX22, AL928654.2, TEDC1, IGHVIII-67-4, ENSG00000259098, NIPA1
